ZNF664 (Homo sapiens): relations recorded in curated interaction databases

ZNF664 interacts with CABP5 (IntAct/BioGRID) [PMID 32296183]; CIB3 (IntAct/BioGRID) [PMID 32296183]; DPP9 (BioGRID) [PMID 33961781]; ELAVL1 (BioGRID) [PMID 19322201]; FBLN2 (BioGRID) [PMID 33961781]; GADD45G (IntAct/BioGRID) [PMID 32296183]; GAPDHS (BioGRID) [PMID 33961781]; GSK3A (BioGRID) [PMID 33961781]; HNRNPH1 (BioGRID) [PMID 26760575]; IGFBP1 (IntAct/BioGRID) [PMID 28514442]; KDF1 (BioGRID) [PMID 32239614]; KRTAP10-1 (BioGRID) [PMID 32296183]; LTBP2 (BioGRID) [PMID 33961781]; LY6H (BioGRID) [PMID 33961781]; MPDZ (BioGRID) [PMID 33961781]; MYCN (BioGRID) [PMID 35013218]; NOTCH2 (BioGRID) [PMID 33961781]; PCBP4 (BioGRID) [PMID 33961781]; PUS1 (BioGRID) [PMID 33961781]; RETN (IntAct/BioGRID) [PMID 28514442]; RGS20 (IntAct/BioGRID) [PMID 28514442]; RNF4 (BioGRID) [PMID 29180619]; ST14 (BioGRID) [PMID 33961781]; STRIP1 (BioGRID) [PMID 33961781]; TRAK1 (BioGRID) [PMID 33961781].
ZNF664 interacts with VWCE (IntAct/BioGRID) [PMID 28514442, 33961781]; ZNF227 (IntAct/BioGRID) [PMID 28514442]; ZNF330 (IntAct/BioGRID) [PMID 32296183]; ZRANB1 (BioGRID) [PMID 35944360].